# collagen fibril organization

Organism: Mus musculus
Source: miEAA, miRPathDB GO Biological process mature

microRNAs (1):
mmu-miR-501-5p
